# Plasma membrane estrogen receptor signaling

Organism: Homo sapiens
Source: Harmonizome dataset PID Pathways
Set type: pathway
Association: protein-pathway associations from curated pathways
Measurement: association by literature curation

Genes (38):
- MMP9 (matrix metallopeptidase 9)
- ESR1 (estrogen receptor 1)
- HBEGF (heparin binding EGF like growth factor)
- GRB2 (growth factor receptor bound protein 2)
- PLCB3 (phospholipase C beta 3)
- GNG2 (G protein subunit gamma 2)
- GNB1 (G protein subunit beta 1)
- GNA11 (G protein subunit alpha 11)
- GNAZ (G protein subunit alpha z)
- GNA13 (G protein subunit alpha 13)
- PLCB2 (phospholipase C beta 2)
- IGF1R (insulin like growth factor 1 receptor)
- GNAL (G protein subunit alpha L)
- AKT1 (AKT serine/threonine kinase 1)
- GNA15 (G protein subunit alpha 15)
- STRN (striatin)
- RHOA (ras homolog family member A)
- PIK3CA (phosphatidylinositol-4,5-bisphosphate 3-kinase catalytic subunit alpha)
- SRC (SRC proto-oncogene, non-receptor tyrosine kinase)
- BCAR1 (BCAR1 scaffold protein, Cas family member)
- GNAI1 (G protein subunit alpha i1)
- GNAQ (G protein subunit alpha q)
- PLCB1 (phospholipase C beta 1)
- SOS1 (SOS Ras/Rac guanine nucleotide exchange factor 1)
- GNAI2 (G protein subunit alpha i2)
- MSN (moesin)
- MMP2 (matrix metallopeptidase 2)
- ESR2 (estrogen receptor 2)
- GNAO1 (G protein subunit alpha o1)
- GNA14 (G protein subunit alpha 14)
- NOS3 (nitric oxide synthase 3)
- GNAI3 (G protein subunit alpha i3)
- NRAS (NRAS proto-oncogene, GTPase)
- PIK3R1 (phosphoinositide-3-kinase regulatory subunit 1)
- PELP1 (proline, glutamate and leucine rich protein 1)
- MAPK11 (mitogen-activated protein kinase 11)
- ROCK2 (Rho associated coiled-coil containing protein kinase 2)
- HRAS (HRas proto-oncogene, GTPase)

Link: http://public.ndexbio.org/#/network/dcc37895-6194-11e5-8ac5-06603eb7f303
